# intrapancreatic duct

Organism: Danio rerio
Source: ZFIN single-gene phenotypes, by affected structure or process
Aspect: zebrafish anatomy

Digestive duct within the pancreas.  The pancreatic duct carries inactive digestive enzymes to the intestine.

Genes whose perturbation gives this phenotype (2):
- dact2 (dishevelled binding antagonist of beta catenin 2): (cell population proliferation increased occurrence) dact2<yu31/yu31> (AB) ZDB-PUB-200128-11
- septin15 (septin 15): (mislocalised) nl1Tg + MO1-septin15 ZDB-PUB-160427-3

Identifier: ZFA:0005748
Parent terms: is a anatomical entity; is a digestive system duct; part of pancreas; part of pancreatic duct
